Organism: Caenorhabditis elegans
Source: WormEnrichr library Human Diseases from WormBase 2018
Set type: genes linked to a human disease

Genes (14):
- mua-3 (Transmembrane cell adhesion receptor mua-3)
- tni-1 (Troponin I 1)
- myo-6 (Myosin motor domain-containing protein;Myosin_tail_1 domain-containing protein)
- unc-54 (Myosin-4)
- tni-4 (Troponin I 4)
- tni-3 (Troponin I 3)
- myo-2 (Myosin-2)
- mup-4 (Transmembrane matrix receptor MUP-4)
- myo-3 (Myosin-3)
- pezo-1 (Piezo-type mechanosensitive ion channel component 1)
- myo-5 (MYOsin heavy chain structural genes)
- myo-1 (Myosin-1)
- lev-11 (Levamisole resistant protein 11;Tropomyosin;Tropomyosin isoforms a/b/d/f;Tropomyosin isoforms c/e)
- unc-27 (Troponin I 2)

Gene set: distal arthrogryposis(DOID:0050646)
